mitochondrial RNA metabolic process
Nakaseomyces glabratus CBS 138, Gene Ontology annotations

The chemical reactions and pathways involving RNA transcribed from the mitochondrial genome and occurring in the mitochondrion.

Identifier: GO:0000959
Parent terms: is a RNA metabolic process
Child terms with annotated genes: mitochondrial RNA catabolic process (1); mitochondrial RNA processing (2); mitochondrial transcription (1); transcription initiation at mitochondrial promoter (1); mitochondrial tRNA processing (1)
Aspect: biological process
Evidence codes: IEA electronic annotation

Genes annotated directly (1):
- CAGL0F01331g: acts upstream of or within, IEA

Further genes annotated to more specific terms (4):
CAGL0K12628g, CCA1, DSS1, SUV3
